# Nr6a1

Organism: Mus musculus
Source: miEAA, NPInter mature

microRNAs (14):
- mmu-miR-1961
- mmu-miR-196a-5p
- mmu-miR-196b-5p
- mmu-miR-217-5p
- mmu-miR-23a-3p
- mmu-miR-23b-3p
- mmu-miR-27a-3p
- mmu-miR-27b-3p
- mmu-miR-3475-3p
- mmu-miR-384-3p
- mmu-miR-463-3p
- mmu-miR-547-3p
- mmu-miR-6240
- mmu-miR-98-5p
